neurodevelopmental disorder with eye movement abnormalities and ataxia
Rattus norvegicus, Alliance of Genome Resources disease annotations

An autosomal dominant intellectual developmental disorder that is characterized by global developmental delay apparent from infancy and that has material basis in heterozygous mutation in the FRMD5 gene on chromosome 15q15. Affected individuals show delayed walking with an unsteady gait, variably impaired intellectual development, learning disabilities, and speech difficulties.

Identifier: DOID:0081275
Synonyms: FRMD5-related condition; NEDEMA
Parent terms: is a autosomal dominant intellectual developmental disorder; is a Ataxia; is a Eye Abnormalities
Evidence codes: IEA electronic annotation

Associated genes (2):
- Frmd5 (FERM domain containing 5): implicated via orthology, IEA based on FRMD5 (Hsa), Frmd5 (Dme)
- Frmd3 (FERM domain containing 3): implicated via orthology, IEA based on Frmd5 (Dme)
